Organism: Mus musculus
Source: MSigDB 2026.2.Mm, Mammalian Phenotype Ontology

Members (173):
Kdm6a Znhit2 Birc5 Tfdp1 Plac1 Cdk12 Krt8 Tsix Dpm1 Tsg101 Syde1 Dad1 Taf5 Ddx3x Itgb7 Csde1 Cul3 Thbd Txnrd1 Fbxl5 Cenpa Epcam Ugcg Zpr1 Pomt1
Fhip1a Rtel1 Cdh1 Smad2 Dut Tfap2c Itgb3 Klf5 Ptpn11 Brca1 Med23 Mfn2 Egfr Plod3 Osbp Evx1 Cdkn1c Mcrs1 Cr1l Cul7 Gmnn Eny2 Ehmt2 Cxxc1 Rad54l2
Mdfi Pikfyve Il11ra1 Nup93 Smad4 Eomes Fgfr2 Mga Htt Dag1 Prdm1 Aurkb Trim28 Bptf Fktn Ndufa13 Recql4 Elavl1 Vps4b Sall4 Pmm2 Socs3 Nubpl Pbrm1 Arnt
Vps53 Frs2 Polr1d Pofut2 Syna Alkbh1 Elf5 Dhx9 Pdcd7 Col4a1 Ctcf Mesd Spint1 Ncoa6 Gab1 Sox2 Erf Gnl3 Egln1 Hnf1b Fzr1 Pomt2 Slc31a1 Snx13 Ctdnep1
Lama1 Met Enpp2 Dnmt3l Denr Bmp5 Naa10 Cherp Rangap1 Gt(ROSA)26Sor Lonp1 Chm Gab3 Pparg Pnpla6 Rybp Nrbp1 Tlk2 Smchd1 Rpain Nbn Ttpa Exosc2 Cops2 Tead4
Prl4a1 Scfd1 Fosl1 Pcgf6 Senp2 Thoc3 Nf2 Hgf Ets2 Hand1 Map2k1 Dnm1l Atad3a Kansl3 Prl8a2 Mapk14 Terf1 Rbbp4 Gnpnat1 Mecr Ldoc1 Dctn6 Ptbp1 Esrrb Csnk2b
Lamb1 Abi1 Pitrm1 Trrap Zc3h4 Mapk1 Pou2f1 Nodal Rptor Zfp830 Med1 N6amt1 Ssb Mtor Atp2b1 Cdx2 Znhit1 Ppp1r8 Fen1 Gm20517 H13 Prim1 Asb4

Gene set: MP_ABNORMAL_PARIETAL_YOLK_SAC_MORPHOLOGY
any structural anomaly of the tissue that consists of two cellular layers (parietal endoderm and trophoblast) separated by a relatively thick nonvascular basement membrane (Reichert's membrane), and acts as a protective layer to supports and facilitates transport of nutrients between the uterine tissue and the yolk sac cavity
Exact source: MP:0011203
